PMC5754510 F1
Homo sapiens, Enrichr library PFOCR Pathways 2023

Study: PMC5754510
Set type: genes read from a pathway figure of a published paper
Resource: https://pfocr.wikipathways.org/

Genes (14):
ATM, BAD, CDK1, CDK2, CDK3, CDK6, GAS1, GLI1, IRS1, MDM2, PDK1, PTEN, SMO, TSC2
